Cell type: Endothelial stem cell, Blood vessel
Species: Homo sapiens
Database: CellMarker 2.0
Cell Ontology: CL:0000034
Tissue: Blood vessel
Condition: normal

Marker genes (19):
- CD14 (CD14 molecule): company (PMID )
- CD34 (CD34 molecule): company (PMID )
- CSF3R (colony stimulating factor 3 receptor): reported as CD114; company (PMID )
- ENG (endoglin): company (PMID )
- ICAM1 (intercellular adhesion molecule 1): reported as CD54; company (PMID )
- ICAM2 (intercellular adhesion molecule 2): reported as CD102; company (PMID )
- ITGA4 (integrin subunit alpha 4): company (PMID )
- ITGA5 (integrin subunit alpha 5): reported as CD49e; company (PMID )
- ITGA6 (integrin subunit alpha 6): reported as CD49f; company (PMID )
- ITGB1 (integrin subunit beta 1): reported as CD29; company (PMID )
- KIT (KIT proto-oncogene, receptor tyrosine kinase): reported as CD117; company (PMID )
- MCAM (melanoma cell adhesion molecule): reported as CD146; company (PMID )
- PECAM1 (platelet and endothelial cell adhesion molecule 1): reported as CD31; company (PMID )
- PTPRC (protein tyrosine phosphatase receptor type C): reported as CD45; company (PMID )
- SELL (selectin L): reported as CD62L; company (PMID )
- SELP (selectin P): reported as CD62P; company (PMID )
- TNFRSF1A (TNF receptor superfamily member 1A): reported as CD120a; company (PMID )
- TNFRSF1B (TNF receptor superfamily member 1B): reported as CD120b; company (PMID )
- VCAM1 (vascular cell adhesion molecule 1): reported as CD106; company (PMID )
